# Central Nervous System

Organism: Rattus norvegicus
Source: miEAA, miRWalk Organs mature

microRNAs (2):
- rno-miR-140-3p
- rno-miR-34a-5p
